Currarino syndrome
Homo sapiens, Orphanet rare diseases and associated genes

A rare developmental defect during embryogenesis characterized by the triad of anorectal malformations, presacral mass and sacral anomalies.

Identifier: ORPHA:1552
Parent terms: is a Syndromic anorectal malformation; is a Dysostosis with predominant vertebral and costal involvement; is a Syndromic uterovaginal malformation

Associated genes (1):
- MNX1 (motor neuron and pancreas homeobox 1): disease-causing germline mutation(s), PMID:22820079 PMID:23370340
